Organism: Rattus norvegicus
Source: Rat Genome Database disease ontology annotations
Evidence codes: ISO sequence orthology

Genes annotated directly (9):
- Apoa1 (apolipoprotein A1): ISO from CTD PMID:20972769
- Nppb (natriuretic peptide B): ISO PMID:17296640
- Apob (apolipoprotein B): ISO PMID:19412820
- Myl2 (myosin light chain 2): ISO from ClinVar PMID:10948063
- F12 (coagulation factor XII): ISO PMID:17388965
- Scn5a (sodium voltage-gated channel alpha subunit 5): ISO from ClinVar PMID:11997281
- Pde9a (phosphodiesterase 9A): sexual dimorphism, ISO PMID:35959094
- Gria2 (glutamate ionotropic receptor AMPA type subunit 2): ISO PMID:7502080
- Bche (butyrylcholinesterase): ISO from CTD PMID:18597747

Further genes annotated to more specific terms (170):
Mybpc3, Lcmt1, Tab2, Gstm1, Grhl3, Apoh, Ahsp, Cacna1a, Pdgfra, Rdh10, Nebl, Flnc, Npr1, Csrp3, Atr, Sall1, Hmbs, Clcf1, Oxt, Pdha1, Hspd1, Rbm20, Smn1, Crlf1, Fam20c,
Inhbb, Gpx4, Flna, Tle6, Cnot1, Slc6a4, Itgam, Kcnj2, Tfpi, Insr, Nfe2l2, Il18, Klhl7, Scn4b, Hmox1, Slc25a4, Scn1b, Padi6, Zfpm2, Plvap, Kcnq1, Kcne1, Ank2, Cdk2, Cers1,
Grk2, Gpx3, Kng1, Nrap, mt-Nd1, Tnni3, Rab3gap2, Myom2, Kng2, Osbp, Scn1a, Col1a1, Prl, Lmna, Col1a2, Htra2, Dsp, Parg, Jup, Ercc2, Myh6, Cxcl12, C2cd3, Ercc3, Alg13,
Sp4, Mpv17, Zmiz2, Tspyl1, Tnnt2, Sall4, Arx, Mypn, Ift80, Sod2, Kcnma1, Xrcc1, Hsd17b10, S100b, Ednrb, Hif1a, Map2k5, Ptgs2, Akap10, Scn8a, Wdr81, Snta1, Hnrnpk, Acadm, Alg8,
Tcf4, Kcnh2, Map3k7, Depdc5, Sgpl1, Flvcr1, Cacna1c, Cdk8, Igf2, Gpd1l, Mylk2, Myh7, Pdia3, Sox4, Ube2n, Pkp2, Rit1, Tnfrsf1b, Il6, Cert1, Lamc3, Acsl3, Otc, Adra2b, Lif,
Gstt1, Map2k6, Dyrk1a, Nod2, Cacnb2, Plec, Map2, Jun, Sod1, Lpar1, Fancd2, Itgb3, Vegfa, Cat, Fbn2, Ppa2, Psen1, Foxo3, Calm2, Psen2, Vhl, Chrnb2, Brpf1, Gja1, Ttn,
Icam1, Scn10a, Ace, Mir105, Gabrb3, Arsl, Cdkn1a, Trpm7, Scn4a, Trpm4, Tnfrsf1a, Slc31a1, Ryr2, Agt, Chrna7, Map2k4, Ankrd11, Hcn4, Tmem43, Spdl1

Disease: Death
Irreversible cessation of all bodily functions, manifested by absence of spontaneous breathing and total loss of cardiovascular and cerebral functions.
Identifier: DOID:9000543
Parent terms: is a Pathologic Processes
Child terms with annotated genes: Brain Death (6); Asphyxia (25); Fetal Death (18); Embryo Loss (21); Infant Death (41); Sudden Death (78); Perinatal Death (17)
